Gene set: CCT8
Species: Homo sapiens
Database: Harmonizome dataset Hub Proteins Protein-Protein Interactions
Description: chaperonin containing TCP1, subunit 8 (theta). This gene encodes the theta subunit of the CCT chaperonin, which is abundant in the eukaryotic cytosol and may be involved in the transport and assembly of newly synthesized proteins. Alternative splicing results in multiple transcript variants of this gene. A pseudogene related to this gene is located on chromosome 1. [provided by RefSeq, Sep 2013] (NCBI Entrez Gene Database, 10694)
Link: http://www.ncbi.nlm.nih.gov/gene/10694
Set type: hub protein
Association: protein-hub protein associations from aggregated protein-protein interaction data
Measurement: association by data aggregation

Genes (124):
- HEYL (hes related family bHLH transcription factor with YRPW motif like)
- NSMCE3 (NSE3 component of SMC5/6 complex)
- RELA (RELA proto-oncogene, NF-kB subunit)
- USP7 (ubiquitin specific peptidase 7)
- MRPL32 (mitochondrial ribosomal protein L32)
- MAP1LC3A (microtubule associated protein 1 light chain 3 alpha)
- GSG1 (germ cell associated 1)
- FRS2 (fibroblast growth factor receptor substrate 2)
- MORF4 (mortality factor 4 (pseudogene))
- HGH1 (HGH1 cochaperone)
- YWHAB (tyrosine 3-monooxygenase/tryptophan 5-monooxygenase activation protein beta)
- IGBP1 (immunoglobulin binding protein 1)
- TP63 (tumor protein p63)
- GUK1 (guanylate kinase 1)
- MRPL3 (mitochondrial ribosomal protein L3)
- NRG2 (neuregulin 2)
- HEMK1 (HemK methyltransferase 1, mitochondrial release factors N(5)-glutamine)
- CUL3 (cullin 3)
- MAP3K1 (mitogen-activated protein kinase kinase kinase 1)
- HIPK3 (homeodomain interacting protein kinase 3)
- ECPAS (Ecm29 proteasome adaptor and scaffold)
- MOB4 (MOB family member 4, phocein)
- ACTB (actin beta)
- ELP3 (elongator acetyltransferase complex subunit 3)
- FOSL2 (FOS like 2, AP-1 transcription factor subunit)
- UBA1 (ubiquitin like modifier activating enzyme 1)
- OSGEPL1 (O-sialoglycoprotein endopeptidase like 1)
- MCM2 (minichromosome maintenance complex component 2)
- STRN4 (striatin 4)
- CDC34 (cell division cycle 34, ubiquitin conjugating enzyme)
- RAD1 (RAD1 checkpoint DNA exonuclease)
- SMC3 (structural maintenance of chromosomes 3)
- WDR12 (WD repeat domain 12)
- SETD2 (SET domain containing 2, histone lysine methyltransferase)
- ABCC10 (ATP binding cassette subfamily C member 10)
- DHX8 (DEAH-box helicase 8)
- INSL5 (insulin like 5)
- PGK1 (phosphoglycerate kinase 1)
- STRN3 (striatin 3)
- SPSB1 (splA/ryanodine receptor domain and SOCS box containing 1)
- USO1 (USO1 vesicle transport factor)
- PPP2CA (protein phosphatase 2 catalytic subunit alpha)
- PPP2R2C (protein phosphatase 2 regulatory subunit Bgamma)
- SMC6 (structural maintenance of chromosomes 6)
- NUP133 (nucleoporin 133)
- PPP2CB (protein phosphatase 2 catalytic subunit beta)
- ESF1 (ESF1 nucleolar pre-rRNA processing protein)
- CD151 (CD151 molecule (Raph blood group))
- ACO1 (aconitase 1)
- GABARAPL1 (GABA type A receptor associated protein like 1)
- TRAF3IP3 (TRAF3 interacting protein 3)
- YWHAZ (tyrosine 3-monooxygenase/tryptophan 5-monooxygenase activation protein zeta)
- TAF12 (TATA-box binding protein associated factor 12)
- TCP1 (t-complex 1)
- PLP2 (proteolipid protein 2)
- SEM1 (SEM1 26S proteasome subunit)
- TBK1 (TANK binding kinase 1)
- RFC2 (replication factor C subunit 2)
- NOL9 (nucleolar protein 9)
- ENO2 (enolase 2)
- SLC1A2 (solute carrier family 1 member 2)
- MYC (MYC proto-oncogene, bHLH transcription factor)
- NFS1 (NFS1 cysteine desulfurase)
- MAP3K3 (mitogen-activated protein kinase kinase kinase 3)
- NAT1 (N-acetyltransferase 1)
- GTPBP4 (GTP binding protein 4)
- FIG4 (FIG4 phosphoinositide 5-phosphatase)
- HEATR1 (HEAT repeat containing 1)
- VTA1 (vesicle trafficking 1)
- COP1 (COP1 E3 ubiquitin ligase)
- GPN1 (GPN-loop GTPase 1)
- SFI1 (SFI1 centrin binding protein)
- UGP2 (UDP-glucose pyrophosphorylase 2)
- RPF2 (ribosome production factor 2 homolog)
- RGL2 (ral guanine nucleotide dissociation stimulator like 2)
- PDCD1 (programmed cell death 1)
- JAG2 (jagged canonical Notch ligand 2)
- TIMM50 (translocase of inner mitochondrial membrane 50)
- ANGPTL6 (angiopoietin like 6)
- CLPB (ClpB family mitochondrial disaggregase)
- AHSA1 (activator of HSP90 ATPase activity 1)
- SKIC2 (SKI2 subunit of superkiller complex)
- DIAPH3 (diaphanous related formin 3)
- TRIM21 (tripartite motif containing 21)
- TRAF3IP2 (TRAF3 interacting protein 2)
- PPP4R3B (protein phosphatase 4 regulatory subunit 3B)
- CDK9 (cyclin dependent kinase 9)
- DNAJB1 (DnaJ heat shock protein family (Hsp40) member B1)
- EIF2AK4 (eukaryotic translation initiation factor 2 alpha kinase 4)
- EXOSC8 (exosome component 8)
- MEPCE (methylphosphate capping enzyme)
- CDC20 (cell division cycle 20)
- CCZ1 (CCZ1 vacuolar protein trafficking and biogenesis associated)
- CTTNBP2 (cortactin binding protein 2)
- DHX16 (DEAH-box helicase 16)
- DHX15 (DEAH-box helicase 15)
- ENO1 (enolase 1)
- CYP19A1 (cytochrome P450 family 19 subfamily A member 1)
- ADRM1 (ADRM1 26S proteasome ubiquitin receptor)
- SNX8 (sorting nexin 8)
- RYBP (RING1 and YY1 binding protein)
- DNM1 (dynamin 1)
- RPH3AL (rabphilin 3A like (without C2 domains))
- TRL-AAG2-1 (tRNA-Leu (anticodon AAG) 2-1)
- EAF1 (ELL associated factor 1)
- GLUD1 (glutamate dehydrogenase 1)
- AFG3L1P (AFG3 like matrix AAA peptidase subunit 1, pseudogene)
- PPP4C (protein phosphatase 4 catalytic subunit)
- UTP20 (UTP20 small subunit processome component)
- APEX2 (apurinic/apyrimidinic endodeoxyribonuclease 2)
- RO60 (Ro60, Y RNA binding protein)
- PRPF19 (pre-mRNA processing factor 19)
- NOL6 (nucleolar protein 6)
- ARPC1A (actin related protein 2/3 complex subunit 1A)
- PPAN (peter pan homolog)
- STK24 (serine/threonine kinase 24)
- MTREX (Mtr4 exosome RNA helicase)
- SMC1A (structural maintenance of chromosomes 1A)
- SKIC3 (SKI3 subunit of superkiller complex)
- STRN (striatin)
- MAPK13 (mitogen-activated protein kinase 13)
- PDCD11 (programmed cell death 11)
- NR0B2 (nuclear receptor subfamily 0 group B member 2)
- CTR9 (CTR9 component of Paf1/RNA polymerase II complex)
